Organism: Homo sapiens
Source: Enrichr library Azimuth 2023
Set type: marker genes of a cell type
Resource: https://azimuth.hubmapconsortium.org/

Genes (9):
CAMK4 CCR7 CD8B FLT3LG LEF1 MAL OXNAD1 S100B TRABD2A

Set: Bone Marrow-L2-CD8 Naive
